# Droperidol

Organism: Homo sapiens
Source: Harmonizome dataset HMDB Metabolites of Enzymes
Set type: metabolite
Association: protein-metabolite associations by manual literature curation
Measurement: association by literature curation

An organofluorine compound that is haloperidol in which the hydroxy group has been eliminated with the introduction of a double bond in the piperidine ring, and the 4-chlorophenyl group has been replaced by a benzimidazol-2-on-1-yl group. It is used in the management of chemotherapy-induced nausea and vomiting, and in conjunction with an opioid analgesic such as fentanyl to maintain the patient in a calm state of neuroleptanalgesia with indifference to surroundings but still able to cooperate with the surgeon. (Chemical Entities of Biological Interest Ontology, CHEBI_4717)

Genes (2):
- DRD2 (dopamine receptor D2)
- ADRA1A (adrenoceptor alpha 1A)

Link: http://www.hmdb.ca/metabolites/HMDB14593
